Organism: Macaca mulatta
Source: Gene Ontology annotations
Aspect: biological process
Evidence codes: IEA electronic annotation

Genes annotated directly (2):
- FAP (fibroblast activation protein alpha): involved in, IEA
- PAK1 (p21 (RAC1) activated kinase 1): involved in, IEA

GO term: negative regulation of cell proliferation involved in contact inhibition
Any process that stops, prevents or reduces the rate or extent of cell proliferation in response to cell density.
Identifier: GO:0060244
Parent terms: is a negative regulation of cell population proliferation; part of contact inhibition
